GO term: vascular endothelial growth factor signaling pathway
Species: Danio rerio
Database: Gene Ontology annotations
Description: The series of molecular signals initiated by vascular endothelial growth factor (VEGF) binding its receptor on the surface of the target cell, and ending with the regulation of a downstream cellular process, e.g. transcription.
Identifier: GO:0038084
Synonyms: vascular endothelial growth factor signalling pathway; VEGF signaling; VEGF-activated signaling pathway
Parent terms: is a cell surface receptor protein tyrosine kinase signaling pathway; part of cellular response to vascular endothelial growth factor stimulus
Aspect: biological process
Evidence codes: IBA biological aspect of ancestor; IEA electronic annotation; IGI genetic interaction; ISS sequence or structural similarity

Genes annotated directly (3):
- flt4 (fms related receptor tyrosine kinase 4): involved in, ISS
- ccbe1 (collagen and calcium binding EGF domains 1): acts upstream of or within, IGI with ZFIN:ZDB-GENO-140902-3 PMID:25814692
- vegfaa (vascular endothelial growth factor Aa): involved in, IBA

Genes annotated directly: involved in, IEA (4):
- si:ch211-167j9.5 (si:ch211-167j9.5)
- kdr (kinase insert domain receptor (a type III receptor tyrosine kinase))
- nrp1a (neuropilin 1a)
- kdrl (kinase insert domain receptor like)
